microRNA set: TFCP2L1
Species: Homo sapiens
Database: miEAA, NPInter mature

microRNAs (14):
hsa-miR-1306-3p, hsa-miR-130a-3p, hsa-miR-130b-3p, hsa-miR-19a-3p, hsa-miR-19b-1-5p, hsa-miR-301a-3p, hsa-miR-301b-3p, hsa-miR-34a-3p, hsa-miR-34c-3p, hsa-miR-3666, hsa-miR-4295, hsa-miR-449a, hsa-miR-449b-3p, hsa-miR-454-3p
